Human papillomavirus type 68 E1 (gene: E1)
Homo sapiens, Enrichr library Virus-Host PPI P-HIPSTer 2020

Set type: human proteins that interact, or are predicted to interact, with a virus or viral protein
Resource: http://phipster.org/

Genes (17):
RB1, GRB2, GSK3B, YWHAQ, CSNK2A1, VCP, YWHAZ, YWHAE, YWHAG, ELAVL1, YWHAB, ESR1, TRIB3, SFN, YWHAH, TERF2, CTNNB1
